# 3-demethoxyubiquinol 3-hydroxylase activity

Organism: Saccharomyces cerevisiae S288C
Source: Gene Ontology annotations
Aspect: molecular function
Evidence codes: EXP inferred from experiment; IEA electronic annotation; RCA reviewed computational analysis

Catalysis of the reaction: a 6-methoxy-3-methyl-2-all-trans-polyprenyl-1,4-benzoquinol + donor-H2 + O2 = acceptor + a 3-demethylubiquinol + H2O.

Genes annotated directly (1):
- CAT5 (putative monooxygenase CAT5): enables, EXP PMID:19002377; EXP PMID:23940037; IEA; RCA (part of biosynthetic process; occurs in cytosol; has input dioxygen; has input chemical entity; has input all-trans-5-methoxy-2-methyl-3-hexaprenylhydroquinone); 1 more

Identifier: GO:0008682
Parent terms: is a monooxygenase activity; is a oxidoreductase activity, acting on paired donors, with incorporation or reduction of molecular oxygen
